bile acid transport pathway
Homo sapiens, Rat Genome Database Pathway Ontology annotations

Bile acid absorption by the intestinal epithelium and hepatic recycling collectively group the transport pathway of the important molecules of cholesterol catabolism.

Identifier: PW:0000834
Parent terms: is a transport pathway
Evidence codes: IEA electronic annotation

Genes annotated directly: IEA from KEGG (69):
- ABCB1 (ATP binding cassette subfamily B member 1)
- ABCB11 (ATP binding cassette subfamily B member 11)
- ABCB4 (ATP binding cassette subfamily B member 4)
- ABCC2 (ATP binding cassette subfamily C member 2)
- ABCC3 (ATP binding cassette subfamily C member 3)
- ABCC4 (ATP binding cassette subfamily C member 4 (PEL blood group))
- ABCG2 (ATP binding cassette subfamily G member 2 (JR blood group))
- ABCG5 (ATP binding cassette subfamily G member 5)
- ABCG8 (ATP binding cassette subfamily G member 8)
- ADCY1 (adenylate cyclase 1)
- ADCY2 (adenylate cyclase 2)
- ADCY3 (adenylate cyclase 3)
- ADCY4 (adenylate cyclase 4)
- ADCY5 (adenylate cyclase 5)
- ADCY6 (adenylate cyclase 6)
- ADCY7 (adenylate cyclase 7)
- ADCY8 (adenylate cyclase 8)
- ADCY9 (adenylate cyclase 9)
- AQP1 (aquaporin 1 (Colton blood group))
- AQP4 (aquaporin 4)
- AQP8 (aquaporin 8)
- AQP9 (aquaporin 9)
- ATP1A1 (ATPase Na+/K+ transporting subunit alpha 1)
- ATP1A2 (ATPase Na+/K+ transporting subunit alpha 2)
- ATP1A3 (ATPase Na+/K+ transporting subunit alpha 3)
- ATP1A4 (ATPase Na+/K+ transporting subunit alpha 4)
- ATP1B1 (ATPase Na+/K+ transporting subunit beta 1)
- ATP1B2 (ATPase Na+/K+ transporting subunit beta 2)
- ATP1B3 (ATPase Na+/K+ transporting subunit beta 3)
- ATP1B4 (ATPase Na+/K+ transporting family member beta 4)
- BAAT (bile acid-CoA:amino acid N-acyltransferase)
- CA2 (carbonic anhydrase 2)
- CFTR (CF transmembrane conductance regulator)
- CYP3A4 (cytochrome P450 family 3 subfamily A member 4)
- CYP7A1 (cytochrome P450 family 7 subfamily A member 1)
- EPHX1 (epoxide hydrolase 1)
- FXYD2 (FXYD domain containing ion transport regulator 2)
- GNAS (GNAS complex locus)
- HMGCR (3-hydroxy-3-methylglutaryl-CoA reductase)
- KCNN2 (potassium calcium-activated channel subfamily N member 2)
- LDLR (low density lipoprotein receptor)
- NCEH1 (neutral cholesterol ester hydrolase 1)
- NR0B2 (nuclear receptor subfamily 0 group B member 2)
- NR1H4 (nuclear receptor subfamily 1 group H member 4)
- PRKACA (protein kinase cAMP-activated catalytic subunit alpha)
- PRKACB (protein kinase cAMP-activated catalytic subunit beta)
- PRKACG (protein kinase cAMP-activated catalytic subunit gamma)
- PRKX (protein kinase cAMP-dependent X-linked catalytic subunit)
- RXRA (retinoid X receptor alpha)
- SCARB1 (scavenger receptor class B member 1)
- SCTR (secretin receptor)
- SLC10A1 (solute carrier family 10 member 1)
- SLC10A2 (solute carrier family 10 member 2)
- SLC22A1 (solute carrier family 22 member 1)
- SLC22A7 (solute carrier family 22 member 7)
- SLC22A8 (solute carrier family 22 member 8)
- SLC27A5 (solute carrier family 27 member 5)
- SLC2A1 (solute carrier family 2 member 1)
- SLC4A2 (solute carrier family 4 member 2)
- SLC4A4 (solute carrier family 4 member 4)
- SLC4A5 (solute carrier family 4 member 5)
- SLC5A1 (solute carrier family 5 member 1)
- SLC9A1 (solute carrier family 9 member A1)
- SLC9A3 (solute carrier family 9 member A3)
- SLCO1A2 (solute carrier organic anion transporter family member 1A2)
- SLCO1B1 (solute carrier organic anion transporter family member 1B1)
- SLCO1B3 (solute carrier organic anion transporter family member 1B3)
- SULT2A1 (sulfotransferase family 2A member 1)
- UGT2B4 (UDP glucuronosyltransferase family 2 member B4)
